Tissue expression cluster 28: Liver & Adrenal gland - Secretion
Homo sapiens, Human Protein Atlas

Genes (29):
- ABCC3 (ATP binding cassette subfamily C member 3)
- AFF4 (ALF transcription elongation factor 4)
- ATP1B3 (ATPase Na+/K+ transporting subunit beta 3)
- CTSD (cathepsin D)
- CTSZ (cathepsin Z)
- FCGRT (Fc gamma receptor and transporter)
- GLMP (glycosylated lysosomal membrane protein)
- IFI35 (interferon induced protein 35)
- LDLR (low density lipoprotein receptor)
- LRRC42 (leucine rich repeat containing 42)
- MBTPS2 (membrane bound transcription factor peptidase, site 2)
- MFAP3 (microfibril associated protein 3)
- MGAT1 (alpha-1,3-mannosyl-glycoprotein 2-beta-N-acetylglucosaminyltransferase)
- NECTIN2 (nectin cell adhesion molecule 2)
- NR1H3 (nuclear receptor subfamily 1 group H member 3)
- PABIR1 (PP2A Aalpha (PPP2R1A) and B55A (PPP2R2A) interacting phosphatase regulator 1)
- PAPSS2 (3'-phosphoadenosine 5'-phosphosulfate synthase 2)
- PCDHGB4 (protocadherin gamma subfamily B, 4)
- POP5 (POP5 ribonuclease P/MRP subunit)
- PRCP (prolylcarboxypeptidase)
- RAB20 (RAB20, member RAS oncogene family)
- RAB5C (RAB5C, member RAS oncogene family)
- SAT1 (spermidine/spermine N1-acetyltransferase 1)
- SCARB2 (scavenger receptor class B member 2)
- SCO2 (synthesis of cytochrome C oxidase 2)
- TLCD2 (TLC domain containing 2)
- TNFRSF10B (TNF receptor superfamily member 10b)
- TNFRSF1A (TNF receptor superfamily member 1A)
- VMP1 (vacuole membrane protein 1)
